Organism: Mus musculus
Source: MSigDB 2026.2.Mm, Mammalian Phenotype Ontology

Members (6):
- Add2 (adducin 2)
- Agrn (agrin)
- Crebbp (CREB binding protein)
- Nrgn (neurogranin)
- Pde4b (phosphodiesterase 4B, cAMP specific)
- Stx1a (syntaxin 1A (brain))

Gene list: MP_INCREASED_POST_TETANIC_POTENTIATION
increase in the size or duration of potentials that persist after tetanic stimulation of central synapses
Exact source: MP:0002923
